E2F7 (E2F transcription factor 7)
Homo sapiens, ChEA3 tissue library, muscle

Content: genes co-expressed with the factor in samples of this tissue

Co-expressed genes (300):
SEC23B DIAPH3 MSN TUBA1C CAP1 LRRC59 RAD18 ADSS2 DCLRE1B PI4K2B ACTR2 CTPS1 SLC71A2 RGS4 EVA1A HSPA13 MASTL IKBIP ACLY MELK STT3A ASAP2 SYT1 VANGL1 SSR3
PGM2 ACTR3 SHCBP1 SEC24D ARCN1 BMAL2 EDEM1 ARSJ DPY19L1 AMIGO2 RFWD3 ZWILCH FAF2 MYEOV CORO1C ABCE1 DEGS1 SPDL1 ERLIN1 COPB1 SLBP MTFR2 NCEH1 ERI1 GLIPR1
ECT2 FOXD1 NANS ALDH18A1 ZFP69B GGH TARS1 ARPC5 ARFGAP3 MTMR2 GNPNAT1 SKA3 ZFP69 SERPINE1 TCF19 PDCD1LG2 ARF6 ELOVL1 TWF1 SERPINB8 KIAA1549L ARF4 TNFRSF10D MINPP1 NUS1
KDELR2 FTSJ1 RP2 POC1A NUDCD1 WDR1 ACTN4 KIFC1 CCIN CIP2A BBS7 PLCB3 GANAB RAP1GDS1 CLIC1 MGAT2 ERCC6L KIF23 ULBP3 GARS1 CEP55 CAPZA1 TOR1A MTPN NECTIN3
RUMY1 ATP1B3 CCDC15 SEC61A1 PACC1 CDR2 FBXO5 TMED7-TICAM2 SRP72 GOLT1B TPM4 CKAP2L ALG2 GPRIN1 TBL2 COPB2 PFN1 SIGMAR1 CSTF2 NEIL3 CMTM6 FEN1 SGPP1 JOSD1 PGM3
PRRC1 TMED7 TDP1 PDIA3 YWHAH GPR180 GTF2E2 TRIP13 PDCD6IP NRAS UAP1 RP11-381E24.1 BUB3 TK1 MANEA SURF4 ACTN1 PLOD1 PLP2 C5orf34 NIPA2 CFL1 ELF4 GALNT10 RACGAP1
TMED2 TRAM2 MYBL1 CKAP4 PLAUR FANCB UBE2Z RUMY2 ARL6IP1 PWP1 INSYN2B CALU YIPF5 COPG1 XPO6 PRPS2 SRGN FRMD4A DCBLD1 PLK4 SH3RF1 NCAPG FN1 ACTL6A RALA
CENPO UBASH3B WDHD1 STX2 TMEM171 C9orf40 FOXC2 GNB1 ACTG1 SLC7A1 MYH9 ALCAM RECQL HIF1A LRP12 YWHAB ULBP2 NRIP3 ITGB1 RAB8A BCL10 BORA SSR1 MCUB RAD54B
ZDHHC13 CENPI PCNA KDELR3 RAD51 KIF4A AXL SACM1L TMX1 RBBP8 APEX2 ADPGK ARFIP2 SLC20A1 TAGLN2 TUBB4B RPN1 ENOPH1 MTHFD1L PRELID1 MSANTD3 PSMC3IP MICB ACTB UTP25
PLEKHB2 CENPU YRDC RP11-686D22.3 PICALM BZW1 DYRK3 CDCA4 TUBB UBE2S CCDC190 ASF1B RCN3 IQGAP1 RP11-564D11.3 SLC35B4 SMIM15 RHOA PTBP1 CATSPER1 PPP1R18 SNX7 CDCA5 PRC1 LRRC17
TMEM50A RIPK2 TPX2 PRR5L TUBA1B SS18 PPIA STIL HARS1 MTA2 ANLN GNG12 NUF2 TACC3 RDH11 CNN3 SLC7A11 PRSS23 ACOT7 KCTD5 MCTS2 DSN1 ACBD3 SRSF9 TMED9
ODF2 SPTLC2 PBK TLCD1 BRIP1 ATP5MC1P4 FMN2 CRIM1 GALNT7 CAPN2 CDK2 TFG BTG3 FANCG ELOVL4 TLCD3A NME1 DTL ZWINT NCAPH RAB3B CDC20 GMPPA CBFB SMAGP
